Compounds and their targets, Probes & Drugs
Organism: Homo sapiens
Each line gives the genes, then the name.

MIF (biochemical pActivity 7.3) -> PD183004
MIF (biochemical pActivity 7.42); XDH (biochemical pActivity 4.78); TYR (cellular pActivity 5.28) -> Orita-13
MIF (biochemical pActivity 7.64) -> MIF inhibitor 3bb
MIF (biochemical pActivity 8.0) -> MIF098
MIF (cellular pActivity 6.0) -> PD172988
MIF (cellular pActivity 6.22) -> PD172987
MIF (cellular pActivity 6.56) -> PD172974
MIF (cellular pActivity 6.72) -> PD172984
MIF (cellular pActivity 6.76) -> PD172983
MIF (cellular pActivity 6.81) -> PD172986
MIF (cellular pActivity 6.92) -> PD172985
MIF (cellular pActivity 7.01) -> PD171963
MIF (cellular pActivity 7.02) -> PD171964
MIF (cellular pActivity 7.04) -> PD171965
MIF (cellular pActivity 7.07) -> PD172990
MIF (cellular pActivity 7.08) -> MD13
MIF (cellular pActivity 7.16) -> PD172989
MIF (cellular pActivity 7.19) -> PD171967
MIF (covalent) -> PD138836
MIF (covalent) -> PD138977
MIF (covalent) -> PD139346
MIF (covalent; biochemical pActivity 4.68; cellular pActivity 4.68) -> PD138979
MIF (covalent; biochemical pActivity 4.96; cellular pActivity 4.96); CTSB (covalent) -> PHENYLISOTHIOCYANATE
MIF (covalent; biochemical pActivity 4.96; cellular pActivity 5.39) -> PD138986
MIF (covalent; biochemical pActivity 4.98; cellular pActivity 4.98) -> PD138971
MIF (covalent; biochemical pActivity 5.02; cellular pActivity 5.64) -> PD139351
MIF (covalent; biochemical pActivity 5.11; cellular pActivity 5.11) -> PD138972
MIF (covalent; biochemical pActivity 5.15; cellular pActivity 5.15) -> PD138973
MIF (covalent; biochemical pActivity 5.23; cellular pActivity 5.23) -> PD138978
MIF (covalent; biochemical pActivity 5.29; cellular pActivity 5.29) -> PD138975
MIF (covalent; biochemical pActivity 5.32; cellular pActivity 5.32) -> PD138974
MIF (covalent; biochemical pActivity 5.38; cellular pActivity 5.38) -> PHENYLHEXYL ISOTHIOCYANATE
MIF (covalent; biochemical pActivity 5.3; cellular pActivity 5.3) -> PD138985
MIF (covalent; biochemical pActivity 5.41; cellular pActivity 5.41) -> PD139349
MIF (covalent; biochemical pActivity 5.4; cellular pActivity 5.4) -> PD138981
MIF (covalent; biochemical pActivity 5.55; cellular pActivity 5.55) -> PD138984
MIF (covalent; biochemical pActivity 5.72; cellular pActivity 5.72) -> PHENYLBUTYL ISOTHIOCYANATE
MIF (covalent; biochemical pActivity 5.74; cellular pActivity 5.75) -> PD138976
MIF (covalent; biochemical pActivity 5.85; cellular pActivity 5.85) -> PD139352
MIF (covalent; biochemical pActivity 5.8; cellular pActivity 5.8) -> PD139347
